ONDANSETRON
Homo sapiens, Probes & Drugs

Targets (45):
- CCKBR (cholecystokinin B receptor): biochemical pActivity 6.17
- CHRM1 (cholinergic receptor muscarinic 1): biochemical pActivity 5.0
- CHRNA3 (cholinergic receptor nicotinic alpha 3 subunit): cellular pActivity 4.57
- CHRNA4 (cholinergic receptor nicotinic alpha 4 subunit): biochemical pActivity 4.34; cellular pActivity 4.18
- CHRNA7 (cholinergic receptor nicotinic alpha 7 subunit): biochemical pActivity 4.6
- CHRNB2 (cholinergic receptor nicotinic beta 2 subunit): biochemical pActivity 4.34; cellular pActivity 4.18
- CHRNB4 (cholinergic receptor nicotinic beta 4 subunit): cellular pActivity 4.57
- CYP3A4 (cytochrome P450 family 3 subfamily A member 4): biochemical pActivity 4.96
- GABRA1 (gamma-aminobutyric acid type A receptor subunit alpha1): biochemical pActivity 5.0
- GABRA2 (gamma-aminobutyric acid type A receptor subunit alpha2): biochemical pActivity 5.0
- GABRA3 (gamma-aminobutyric acid type A receptor subunit alpha3): biochemical pActivity 5.0
- GABRA4 (gamma-aminobutyric acid type A receptor subunit alpha4): biochemical pActivity 5.0
- GABRA5 (gamma-aminobutyric acid type A receptor subunit alpha5): biochemical pActivity 5.0
- GABRA6 (gamma-aminobutyric acid type A receptor subunit alpha6): biochemical pActivity 5.0
- GABRB1 (gamma-aminobutyric acid type A receptor subunit beta1): biochemical pActivity 5.0
- GABRB2 (gamma-aminobutyric acid type A receptor subunit beta2): biochemical pActivity 5.0
- GABRB3 (gamma-aminobutyric acid type A receptor subunit beta3): biochemical pActivity 5.0
- GABRD (gamma-aminobutyric acid type A receptor subunit delta): biochemical pActivity 5.0
- GABRE (gamma-aminobutyric acid type A receptor subunit epsilon): biochemical pActivity 5.0
- GABRG1 (gamma-aminobutyric acid type A receptor subunit gamma1): biochemical pActivity 5.0
- GABRG2 (gamma-aminobutyric acid type A receptor subunit gamma2): biochemical pActivity 5.0
- GABRG3 (gamma-aminobutyric acid type A receptor subunit gamma3): biochemical pActivity 5.0
- GABRP (gamma-aminobutyric acid type A receptor subunit pi): biochemical pActivity 5.0
- GABRQ (gamma-aminobutyric acid type A receptor subunit theta): biochemical pActivity 5.0
- HTR1A (5-hydroxytryptamine receptor 1A): other
- HTR1B (5-hydroxytryptamine receptor 1B): other; biochemical pActivity 5.43
- HTR1D (5-hydroxytryptamine receptor 1D): biochemical pActivity 4.7
- HTR2A (5-hydroxytryptamine receptor 2A): biochemical pActivity 5.0
- HTR2B (5-hydroxytryptamine receptor 2B): biochemical pActivity 8.6; cellular pActivity 6.24
- HTR2C (5-hydroxytryptamine receptor 2C): biochemical pActivity 5.0
- HTR3A (5-hydroxytryptamine receptor 3A): antagonist; biochemical pActivity 7.8; cellular pActivity 9.3; drug target
- HTR3B (5-hydroxytryptamine receptor 3B): biochemical pActivity 8.66
- HTR3C (5-hydroxytryptamine receptor 3C): biochemical pActivity 8.66
- HTR3D (5-hydroxytryptamine receptor 3D): biochemical pActivity 8.66
- HTR3E (5-hydroxytryptamine receptor 3E): biochemical pActivity 8.66
- HTR4 (5-hydroxytryptamine receptor 4): agonist; biochemical pActivity 5.92
- HTR7 (5-hydroxytryptamine receptor 7): biochemical pActivity 6.0
- KCNH2 (potassium voltage-gated channel subfamily H member 2): biochemical pActivity 6.09; cellular pActivity 6.24
- OPRM1 (opioid receptor mu 1): other; biochemical pActivity 5.54
- SIGMAR1 (sigma receptor chaperone 1): biochemical pActivity 6.17
- SLC22A1 (solute carrier family 22 member 1): cellular pActivity 4.69
- SLC22A2 (solute carrier family 22 member 2): cellular pActivity 5.91
- SLC22A3 (solute carrier family 22 member 3): cellular pActivity 4.76
- SLC47A1 (solute carrier family 47 member 1): cellular pActivity 6.82
- SLC47A2 (solute carrier family 47 member 2): cellular pActivity 6.52
